Organism: Mus musculus
Source: Gene Ontology annotations
Aspect: cellular component
Evidence codes: IBA biological aspect of ancestor; IEA electronic annotation; ISO sequence orthology; ISS sequence or structural similarity; NAS non-traceable author statement

Genes annotated directly (11):
- Trappc1 (trafficking protein particle complex 1): part of, NAS PMID:27066478; IBA
- Trappc10 (trafficking protein particle complex 10): part of, NAS PMID:27066478; IEA; IBA
- Trappc13 (trafficking protein particle complex 13): part of, NAS PMID:27066478
- Trappc14 (trafficking protein particle complex 14): part of, ISS; IBA; IEA; ISO
- Trappc2 (trafficking protein particle complex 2): part of, NAS PMID:27066478; IBA
- Trappc2l (trafficking protein particle complex 2L): part of, NAS PMID:27066478; IBA
- Trappc3 (trafficking protein particle complex 3): part of, NAS PMID:27066478
- Trappc4 (trafficking protein particle complex 4): part of, NAS PMID:27066478
- Trappc5 (trafficking protein particle complex 5): part of, NAS PMID:27066478; IBA
- Trappc6b (trafficking protein particle complex 6B): part of, NAS PMID:27066478
- Trappc9 (trafficking protein particle complex 9): part of, NAS PMID:27066478; IBA

GO term: TRAPPII protein complex
A complex that mediates intra-Golgi traffic, Golgi exit, endosome-to-Golgi traffic, and the trafficking of autophagy proteins from Golgi to the phagophore assembly site. Binds to a component of the COPI coat. In yeast it includes the following subunits: Bet3 (as homodimer), Bet5, Tca17, Trs20, Trs23, Trs31, Trs33, Trs65, Trs120, Trs130. The whole complex is thought to dimerize with itself.
Identifier: GO:1990071
Parent terms: is a TRAPP complex; part of endosome; part of Golgi apparatus
